# Glycogen Synthetase Deficiency

Organism: Rattus norvegicus
Source: PathWhiz, Enrichment Map gene sets
Note: members projected from human orthologs

Genes (14):
- Pygl (glycogen phosphorylase L)
- Pgm2l1 (phosphoglucomutase 2-like 1)
- Ugp2 (UDP-glucose pyrophosphorylase 2)
- Agl (amylo-alpha-1,6-glucosidase and 4-alpha-glucanotransferase)
- Hk2 (hexokinase 2)
- Ugdh (UDP-glucose 6-dehydrogenase)
- Gpi (glucose-6-phosphate isomerase)
- Gck (glucokinase)
- Amy2
- Ugt2b34l1 (UDP glucuronosyltransferase 2 family, polypeptide B34 like 1)
- Gusb (glucuronidase, beta)
- Pgm1 (phosphoglucomutase 1)
- Gys2 (glycogen synthase 2)
- Gbe1 (1,4-alpha-glucan branching enzyme 1)

Identifier: PW000528
